developmental delay, dysmorphic facies, and brain anomalies
Homo sapiens, Alliance of Genome Resources disease annotations

An autosomal dominant intellectual developmental disorder characterized by global developmental delay with impaired intellectual development, speech delay, nonspecific dysmorphic facial features, hypotonia, and impaired overall growth with small head circumference that has material basis in heterozygous mutation in the U2AF2 gene on chromosome 19q13.

Identifier: DOID:0060933
Synonyms: DEVDFB; U2AF2-RELATED DISORDERS
Parent terms: is a autosomal dominant intellectual developmental disorder; is a Facies; is a Nervous System Malformations
Evidence codes: IAGP association of genotype and phenotype; IEA electronic annotation

Associated genes (1):
- U2AF2 (U2 small nuclear RNA auxiliary factor 2): implicated via orthology, IEA based on U2af50 (Dme) | implicated, IAGP
